iModulon: yciGFEkatN iModulon
Species: Salmonella enterica Typhimurium LT2
Database: iModulonDB, dataset core
Regulator: mcbR
Category: Uncharacterized
Overlap with the known regulon: precision 100%, recall 40%
Method: independent component analysis of an RNA expression compendium
Expression variance explained: 0.85%

Member genes:
- STM1513: putative cytoplasmic protein [Function unknown]
- yciG (STM1728): putative cytoplasmic protein
- yciF (STM1729): putative cytoplasmic protein [Function unknown]
- yciE (STM1730): putative cytoplasmic protein [Function unknown]
- STM1731: putative catalase [Inorganic ion transport and metabolism]
